Organism: Rattus norvegicus
Source: Rat Genome Database disease ontology annotations
Further genes annotated only to more specific terms: 304
Evidence codes: ISO sequence orthology

Genes annotated directly (2):
- Gstm1 (glutathione S-transferase mu 1): susceptibility, ISO PMID:16521944
- Pcsk5 (proprotein convertase subtilisin/kexin type 5): ISO from CTD PMID:18519639

Shown not to apply (1):
Gstt1

Disease: Mouth Abnormalities
Congenital absence of or defects in structures of the mouth.
Identifier: DOID:9001018
Synonyms: Mouth Abnormality
Parent terms: is a mouth disease; is a Stomatognathic System Abnormalities
Child terms with annotated genes: orofacial cleft (283); temtamy preaxial brachydactyly syndrome (1); gingival fibromatosis (11); cleft palate-lateral synechia syndrome (1); cleft palate (212); Taurodontism, Microdontia, and Dens Invaginatus (1); Macrostomia (2); Microstomia (1); Velopharyngeal Insufficiency (15); cleft lip (83)
